microRNA set: Gene and protein expression by JAK-STAT signaling after Interleukin-12 stimulation
Species: Homo sapiens
Database: miEAA, miRPathDB Reactome mature

microRNAs (27):
hsa-miR-1-3p hsa-miR-129-1-3p hsa-miR-129-2-3p hsa-miR-130a-5p hsa-miR-133a-3p hsa-miR-133b hsa-miR-15b-5p hsa-miR-16-5p hsa-miR-197-3p hsa-miR-200b-3p hsa-miR-200c-3p hsa-miR-206 hsa-miR-224-5p hsa-miR-23b-3p hsa-miR-23c hsa-miR-30c-5p hsa-miR-330-3p hsa-miR-378a-3p hsa-miR-3914 hsa-miR-4638-3p hsa-miR-5004-3p hsa-miR-503-3p hsa-miR-524-5p hsa-miR-615-3p hsa-miR-642b-5p
hsa-miR-651-3p hsa-miR-6716-5p
